Disease: Distal arthrogryposis type 5D
Species: Homo sapiens
Database: Orphanet rare diseases and associated genes
Description: Distal arthrogryposis type 5D is a rare subtype of distal arthrogryposis syndrome characterized by arthrogryposis multiplex congenita affecting the hands, feet, ankle, shoulders and/or neck, with camptodactyly of the fingers and limited knee and hip extension, associated with asymmetric ptosis and, less frequently, other ocular manifestations (e.g. ophthalmoplegia, strabismus). Affected individuals frequently have a bulbous nose, furrowed tongue, micro/retrognathia, a short neck, congenital hip dislocation, club feet, scoliosis and short stature.
Identifier: ORPHA:329457
Parent terms: is a Distal arthrogryposis

Associated genes (1):
- ECEL1 (endothelin converting enzyme like 1): disease-causing germline mutation(s), PMID:23261301
